Organism: Homo sapiens
Source: Enrichr library TISSUES Curated 2025
Set type: genes or proteins expressed in a tissue or cell type
Resource: https://tissues.jensenlab.org/Search

Genes (49):
SMTN, YWHAG, PHF10, MAFF, SON, CTNNBL1, ELAC1, RYR1, KCNN2, AEBP1, GNAO1, LRFN3, CLCN3, AGER, TCEAL4, CLCN6, TJP2, PPP1R14A, CTSF, KCNMB1, SIKE1, TCTN1, TENT2, CLCN2, RYR3,
MAPK6, TMEM156, P4HA3, SLC14A1, P2RX1, PEAK1, LMAN2, KCNN4, PRPF40A, GDNF, DENND1A, ANAPC15, CACNA1C, ARID5B, CYP26B1, GPBP1, CLCN5, HEXIM1, PDZD11, ABCF3, VCAN, DLC1, RYR2, KCNMA1

Gene list: SMOOTH MUSCLE
